Organism: Homo sapiens
Source: Biocyc, Enrichment Map gene sets

Genes (12):
MVD, ACAT1, HMGCS2, GGPS1, PMVK, HMGCR, FDPS, HMGCS1, IDI2, MVK, ACAT2, IDI1

Pathway: superpathway of geranylgeranyldiphosphate biosynthesis I (via mevalonate)
Identifier: PWY-5910
